kinase activity
Canis lupus familiaris, Gene Ontology annotations

Catalysis of the transfer of a phosphate group, usually from ATP, to a substrate molecule.

Identifier: GO:0016301
Synonyms: phosphokinase activity
Parent terms: is a transferase activity, transferring phosphorus-containing groups
Child terms with annotated genes: lipid kinase activity (36); NAD+ kinase activity (2); adenylylsulfate kinase activity (2); choline kinase activity (2); creatine kinase activity (7); dephospho-CoA kinase activity (2); dolichol kinase activity (1); ethanolamine kinase activity (4); glycerol kinase activity (3); glycerone kinase activity (1); mevalonate kinase activity (1); pantothenate kinase activity (3); phosphoglycerate kinase activity (2); phosphomevalonate kinase activity (1); protein kinase activity (538); selenide, water dikinase activity (3); pyridoxal kinase activity (1); riboflavin kinase activity (1); glycerate kinase activity (1); carbohydrate kinase activity (22); amino acid kinase activity (2); nucleobase-containing compound kinase activity (46); ADP-specific glucokinase activity (1); L-seryl-tRNA(Sec) kinase activity (1); gluconokinase activity (1); acylglycerol kinase activity (1); alkylglycerol kinase activity (2); farnesyl diphosphate kinase activity (1); glucose-1,6-bisphosphate synthase activity (1); fucokinase activity (1); ribosylnicotinamide kinase activity (2); sedoheptulokinase activity (1); triokinase activity (1); nicotinate riboside kinase activity (2); protein-fructosamine 3-kinase activity (1); muramyl dipeptide kinase activity (1); inositol phosphate kinase activity (11)
Aspect: molecular function
Evidence codes: IBA biological aspect of ancestor; IEA electronic annotation; ISS sequence or structural similarity

Genes annotated directly (5):
- NME2 (non-metastatic cells 2, protein (NM23B) expressed in): enables, ISS (has input L-threonine residue; has output O-phosphonato-L-threonine(2-) residue; has input L-serine residue; has output O-phospho-L-serine(2-) residue)
- FN3KRP (fructosamine 3 kinase related protein): enables, IBA; IEA
- NME1 (non-metastatic cells 1, protein (NM23A) expressed in): enables, ISS (has input L-threonine residue; has output O-phosphonato-L-threonine(2-) residue; has input L-serine residue; has output O-phospho-L-serine(2-) residue)
- CCL3 (chemokine (C-C motif) ligand 3): enables, ISS
- PSTK (phosphoseryl-tRNA kinase): enables, IBA; IEA

Genes annotated directly: enables, IEA (493):
A0A8I3MET3, A0A8I3MLK3, A0A8I3MQV0, A0A8I3N1C2, A0A8I3NEC6, A0A8I3NHW4, A0A8I3PE82, A0A8I3PNN9, A0A8I3Q597, A0A8I3RYJ4, A0A8I3SCQ1, AAK1, ABL1, ABL2, ACVR1, ACVR1B, ACVR1C, ACVR2A, ACVR2B, ACVRL1, ADK, ADPGK, AGK, AKT1, AKT2,
AKT3, ALDH18A1, ANKK1, ARAF, ATM, ATR, AURKB, AURKC, AXL, BCKDK, BMP2K, BMPR1A, BMPR1B, BMX, BRAF, BRSK1, BRSK2, BTK, BUB1, CAMK1, CAMK1D, CAMK1G, CAMK2A, CAMK2B, CAMK2D,
CAMK2G, CAMK4, CAMKK1, CAMKK2, CARD14, CASK, CCNE1, CCNH, CDC42BPA, CDC42BPB, CDC42BPG, CDC7, CDK1, CDK10, CDK11, CDK12, CDK13, CDK14, CDK15, CDK17, CDK18, CDK19, CDK2, CDK3, CDK4,
CDK5, CDK6, CDK7, CDK8, CDK9, CDKL1, CDKL2, CDKL3, CDKL4, CDKL5, CERK, CERKL, CHEK1, CHEK2, CHUK, CILK1, CIT, CKM, CKMT2, CLK1, CLK2, CLK3, CLK4, COASY, COQ8A,
CSF1R, CSK, CSNK1A1, CSNK1D, CSNK1G1, CSNK1G2, CSNK1G3, CSNK2A1, CSNK2A2, DAPK1, DAPK2, DAPK3, DCAKD, DCLK1, DCLK2, DDR1, DDR2, DGKA, DGKB, DGKD, DGKE, DGKG, DGKH, DGKI, DGKK,
DGKQ, DGKZ, DLG2, DLG3, DLG4, DLG5, DMPK, DSTYK, DYRK1A, DYRK1B, DYRK2, DYRK3, DYRK4, EGFR, EIF2AK1, EIF2AK2, EIF2AK3, EPHA1, EPHA2, EPHA3, EPHA4, EPHA5, EPHA7, EPHA8, EPHB1,
EPHB2, EPHB3, EPHB4, ERBB2, ERBB4, ERN1, ERN2, FER, FES, FGFR1, FGFR2, FGFR3, FGFR4, FGGY, FGR, FLT1, FLT3, FLT4, FRK, FYN, GAK, GALK1, GK, GK2, GK5,
GRK1, GRK2, GRK3, GRK4, GRK6, GRK7, GSK3A, GSK3B, GUK1, HCK, HIPK1, HIPK2, HIPK3, HIPK4, HUNK, IDNK, IGF1R, IKBKB, INSR, INSRR, IP6K1, IP6K2, IP6K3, IPMK, IRAK1,
ITK, ITPKA, ITPKB, ITPKC, JAK1, JAK2, JAK3, KALRN, KDR, KSR1, KSR2, LATS1, LATS2, LCK, LMTK1, LMTK2, LMTK3, LOC100684434, LOC100686502, LOC100855552, LOC119865729, LOC119867156, LOC119881670, LOC120285835, LOC478277,
LOC483087, LRGUK, LRRK2, LYN, MAGI1, MAGI3, MAK, MAP2K1, MAP2K2, MAP2K3, MAP2K4, MAP2K5, MAP2K6, MAP2K7, MAP3K1, MAP3K10, MAP3K11, MAP3K12, MAP3K13, MAP3K14, MAP3K15, MAP3K19, MAP3K20, MAP3K21, MAP3K4,
MAP3K5, MAP3K6, MAP3K7, MAP3K8, MAP4K4, MAPK1, MAPK10, MAPK15, MAPK3, MAPK4, MAPK6, MAPK7, MAPK8, MAPK9, MAPKAPK2, MAPKAPK3, MAPKAPK5, MARK1, MARK2, MARK3, MARK4, MAST1, MAST2, MAST3, MAST4,
MASTL, MATK, MELK, MERTK, MET, MINK1, MKNK1, MKNK2, MOK, MOS, MPP1, MPP2, MPP3, MPP4, MPP7, MST1R, MTOR, MUSK, MYLK, MYLK2, MYLK3, MYLK4, MYO3B, NADK2, NEK1,
NEK10, NEK11, NEK2, NEK4, NEK6, NEK7, NEK8, NEK9, NIM1K, NTRK1, NTRK2, NTRK3, NUAK1, NUAK2, PAK1, PAK2, PALS1, PALS2, PASK, PBK, PDGFRA, PDGFRB, PDIK1L, PDK1, PDK2,
PDK3, PDK4, PDPK1, PHKG1, PHKG2, PI4K2A, PI4K2B, PI4KA, PI4KB, PIK3C2A, PIK3C2B, PIK3C2G, PIK3C3, PIK3CA, PIK3CB, PIK3CD, PIK3CG, PIK3R4, PIKFYVE, PIM2, PIM3, PINK1, PIP4K2A, PIP4K2B, PIP4K2C,
PIP5K1A, PIP5K1B, PIP5K1C, PIP5KL1, PKMYT1, PKN1, PKN2, PKN3, PLK1, PLK2, PLK3, PLK4, PNCK, PRAG1, PRKAA1, PRKAA2, PRKACA, PRKACB, PRKCA, PRKCB, PRKCD, PRKCE, PRKCG, PRKCH, PRKCI,
PRKCQ, PRKCZ, PRKD1, PRKD2, PRKD3, PRKDC, PRKG1, PRKG2, PRKX, PRP4K, PSKH1, PSKH2, PTK2, PTK2B, PTK7, RAF1, RBKS, RET, RIPK1, RIPK2, RIPK3, RIPK4, ROCK1, ROCK2, ROR1,
ROR2, ROS1, RPS6KA1, RPS6KA2, RPS6KA3, RPS6KA5, RPS6KA6, RPS6KB1, RPS6KB2, RYK, SBK1, SBK2, SGK1, SGK2, SGK3, SHPK, SIK1, SIK3, SLK, SMG1, SNRK, SPEG, SPHK1, SPHK2, SRC,
SRMS, SRPK1, SRPK2, SRPK3, STK10, STK11, STK16, STK17A, STK17B, STK32A, STK32B, STK32C, STK33, STK36, STK38, STK38L, STK39, STK40, STYK1, SYK, TAOK1, TAOK2, TAOK3, TEC, TEK,
TESK1, TESK2, TGFBR1, TGFBR2, TIE1, TJP1, TJP2, TJP3, TKFC, TLK1, TLK2, TNIK, TNK1, TNK2, TP53RK, TPK1, TRPM7, TRRAP, TSSK1, TSSK2, TSSK5, TSSK6, TTK, TTN, TXK,
TYK2, TYRO3, UCK1, UCK2, UCKL1, ULK1, ULK2, ULK3, VRK1, VRK2, WEE1, WEE2, WNK1, WNK2, WNK4, XYLB, YES1, ZAP70

Further genes annotated to more specific terms (207):
A0A8I3ML56 A0A8I3MLJ8 A0A8I3MV57 A0A8I3NAJ9 A0A8I3NAZ1 A0A8I3NBX2 A0A8I3NJ33 A0A8I3NNM6 A0A8I3NY31 A0A8I3PAP6 A0A8I3PC97 A0A8I3PCS4 A0A8I3PH64 A0A8I3PRA2 A0A8I3PSY6 A0A8I3PVD0 A0A8I3PWK2 A0A8I3PX73 A0A8I3PXJ2 A0A8I3S159 A0A8I3S197 A0A8I3S2J3 A0A8I3S4R2 AK1 AK2
AK3 AK4 AK5 AK6 AK7 AK8 ALK ALPK1 ALPK2 ALPK3 AURKA AVP BAZ1B BCR BLK BMPR2 BRD2 BUB1B CCL8 CCND3 CCNK CHKA CHKB CIITA CLP1
CMPK1 CMPK2 CPNE3 DCAF1 DCK DGUOK DIPK1C DOLK DTYMK EEF2K EPHA10 EPHB6 ERBB3 ETNK1 ETNK2 FAM20C FASTK FCSK FGFRL1 FJX1 FN3K GCK GLYCTK GNE GRK5
GUCY2C GUCY2D GUCY2F HASPIN HK1 HK2 HK3 HKDC1 HTATIP2 HYKK IKBKE ILK IPPK IRAK4 ITPK1 KHK KIT LIMK1 LIMK2 LOC100684931 LOC102151128 LOC102152602 LOC102154767 LOC102155863 LOC102156116
LOC102157398 LOC106559724 LOC111091468 LOC119876011 LOC483943 LOC484191 LOC611724 LRRK1 MAP3K2 MAP3K3 MAP3K9 MAP4K2 MAP4K3 MAP4K5 MAPK11 MAPK12 MAPK13 MAPK14 MLST8 MMD MVK MYO3A MYPN NADK NAGK
NLK NME4 NME5 NME6 NME7 NME9 NMRK1 NOL9 NPR1 NPR2 NRBP1 NRBP2 NRK NRP1 NRP2 NT5C2 OXSR1 PAK4 PAK5 PAK6 PALLD PANK1 PANK2 PANK3 PAPSS1
PAPSS2 PCK1 PDGFRL PDXK PEAK3 PFKFB1 PFKFB2 PFKFB3 PFKFB4 PFKL PFKM PFKP PGK1 PGK2 PGM2L1 PKDCC PMVK PNKP POMK PPIP5K1 PPIP5K2 PRKAG3 RASSF2 RFK RIOK1
RIOK2 RIOK3 RPTOR SCYL3 SEPHS1 SEPHS2 SPEGNB STK24 STK25 STK26 STK3 STK31 STK4 STKLD1 TAF1 TBK1 TEX14 TGFBR3 TK1 TK2 TNNI3K TOP1 TRIM24 TRIM28 TRPM6
TSSK3 TSSK4 TTBK1 TTBK2 UHMK1 UPRT VRK3
